Organism: Homo sapiens
Source: Probes & Drugs

Targets (8):
- MAPT (microtubule associated protein tau): biochemical pActivity 5.15
- RAD51 (RAD51 recombinase): biochemical pActivity 5.57
- KDM4E (lysine demethylase 4E): biochemical pActivity 5.15
- FFP: biochemical pActivity 4.3
- THRB (thyroid hormone receptor beta): biochemical pActivity 4.6
- FBXO3 (F-box protein 3): biochemical pActivity 4.75
- ALDH1A1 (aldehyde dehydrogenase 1 family member A1): biochemical pActivity 4.95
- DNAB: biochemical pActivity 4.8

Compound: PD227841
